Compounds and their targets, Probes & Drugs
Organism: Homo sapiens

THYMOPENTIN: HTR2C (biochemical pActivity 4.96)
BAY-827: HTR2C (biochemical pActivity 5.0); DRD5 (biochemical pActivity 5.0); HTR6 (biochemical pActivity 6.18)
PD090375: HTR2C (biochemical pActivity 5.0); HTR1A (biochemical pActivity 5.0)
PD178837: HTR2C (biochemical pActivity 5.52)
ICX5608848: HTR2C (biochemical pActivity 6.1)
PD120929: HTR2C (biochemical pActivity 6.12)
PD182770: HTR2C (biochemical pActivity 6.16)
PD182862: HTR2C (biochemical pActivity 6.28)
PD182979: HTR2C (biochemical pActivity 6.49)
PD181891: HTR2C (biochemical pActivity 6.59)
PD217043: HTR2C (biochemical pActivity 6.66); HTR2A (biochemical pActivity 5.99); HTR2B (biochemical pActivity 5.99)
PD181894: HTR2C (biochemical pActivity 6.68)
PD086178: HTR2C (biochemical pActivity 7.04; cellular pActivity 7.22); KCNH2 (biochemical pActivity 6.15; cellular pActivity 6.15); HTR2A (biochemical pActivity 9.38; cellular pActivity 9.38)
PD178550: HTR2C (biochemical pActivity 7.08); HTR2B (biochemical pActivity 7.0); HTR2A (biochemical pActivity 6.24)
PD181890: HTR2C (biochemical pActivity 7.22)
SERGOLEXOLE: HTR2C (biochemical pActivity 7.24); HTR2A (biochemical pActivity 7.96)
PD181892: HTR2C (biochemical pActivity 7.29)
PD178329: HTR2C (biochemical pActivity 7.2; cellular pActivity 7.2); HTR2A (biochemical pActivity 6.1; cellular pActivity 6.1)
PD090365: HTR2C (biochemical pActivity 7.35); HTR1A (biochemical pActivity 7.85); HTR2A (biochemical pActivity 5.0)
BEXICASERIN: HTR2C (biochemical pActivity 7.4)
PD180075: HTR2C (biochemical pActivity 7.48); HTR2A (biochemical pActivity 5.66; cellular pActivity 7.68)
PD242566: HTR2C (biochemical pActivity 7.5); HTR2B (biochemical pActivity 7.5)
LY 215840: HTR2C (biochemical pActivity 7.56); HTR2A (biochemical pActivity 8.24)
PD179080: HTR2C (biochemical pActivity 7.62)
ICX5608849: HTR2C (biochemical pActivity 7.64); HTR2A (biochemical pActivity 7.44); HTR2B (biochemical pActivity 8.84)
PD181367: HTR2C (biochemical pActivity 7.76); HTR2A (biochemical pActivity 6.04); HTR2B (biochemical pActivity 5.91)
LPH-5: HTR2C (biochemical pActivity 7.89; cellular pActivity 6.5); HTR2B (biochemical pActivity 7.89); HTR2A (biochemical pActivity 8.89; cellular pActivity 8.49)
PD178327: HTR2C (biochemical pActivity 8.1; cellular pActivity 8.1); HTR2A (biochemical pActivity 7.6)
PD242351: HTR2C (biochemical pActivity 8.21)
PD044500: HTR2C (biochemical pActivity 8.33); HTR2A (biochemical pActivity 9.36; cellular pActivity 7.22)
VER-5593: HTR2C (biochemical pActivity 8.49; cellular pActivity 8.17); HTR2B (biochemical pActivity 7.68; cellular pActivity 8.39); HTR2A (biochemical pActivity 7.28; cellular pActivity 7.12)
Ro 600332: HTR2C (biochemical pActivity 8.5); HTR2B (biochemical pActivity 7.8); HTR2A (biochemical pActivity 7.0)
VER-2692: HTR2C (biochemical pActivity 8.8; cellular pActivity 8.54); HTR2A (biochemical pActivity 7.51; cellular pActivity 7.5); HTR2B (biochemical pActivity 7.92; cellular pActivity 8.96)
PD090725: HTR2C (biochemical pActivity 9.15); HTR2B (biochemical pActivity 7.52); HTR2A (biochemical pActivity 9.34; cellular pActivity 8.6)
ICX5608850: HTR2C (biochemical pActivity 9.4); HTR2A (biochemical pActivity 8.0)
PD018434: HTR2C (biochemical pActivity 9.48; cellular pActivity 9.48)
PD242785: HTR2C (cellular pActivity 5.08)
PD241788: HTR2C (cellular pActivity 5.21)
Cyclo[(6-bromotryptophan)arginine]: HTR2C (cellular pActivity 5.33)
PD231585: HTR2C (cellular pActivity 5.38)
